Organism: Homo sapiens
Source: Enrichr library Cancer Cell Line Encyclopedia
Set type: genes highly expressed in a cancer cell line relative to other lines
Resource: https://portals.broadinstitute.org/ccle/home

Genes (237):
C1QTNF12 STYX CRB1 LOC221122 ZNF626 LOC645321 LOC400680 PSG1 LOC285205 LOC100379224 LOC401324 SLC51B SMC1B P4HA3 LINC00314 EXO1 MYORG POM121L9P ZNF540 BMP2 ZNF497 LOC100505715 H3C2 LINC00921 CCL27
WWC2-AS2 SLFNL1 CYP24A1 C19orf18 LOC100507433 FSHB MAGI1-IT1 LOC100268168 TCAM1P DHRS7C GPC3 PSG5 LOC100631378 SCIN LOC100507630 KCNK15 SPDYA XAGE3 SCT TP53TG5 PPP1R3F FCN2 HEATR5A CT83 SHANK1
DSPP TRIML1 H2BC1 MMP12 LOC152742 CHRDL2 COL4A4 LOC100128653 LINC02907 SUGT1P1 BRD7P3 PDHA2 CFAP52 PTGR2 LOC100506251 C11orf86 PSG3 ZNF560 LRTM2 SPTSSA STGC3 PATE1 LOC100505983 IPPK PRND
ZNF404 PDE7B LOC100131691 HAO2 ZNF582 VN1R1 SALL3 ZNF876P ZNF835 ZNF781 LOC285419 COX7B2 MYLK3 EXOC3-AS1 TAC4 TEX35 ZFR2 NTS ZNF493 FLJ30679 LILRA4 LOC283875 BPIFA2 CCN5 FMN2
PCDHA6 LOC100128139 ZNF677 TSPEAR-AS1 TTC23L ZNF2 KSR1 LOC284788 SPINK6 LOC100652798 BMP5 ZNF300P1 PSG11 LOC100133461 LOC100506553 LOC100505518 NKX3-2 RNF212 LOC100506791 DEFB119 LINC00319 LOC100505659 MATN3 WFDC9 GARIN4
ENPP7 NEFH ZNF257 LOC100505555 CARMIL3 TLL1 LOC100506769 LOC100292680 SCARA5 CES1P1 TAC1 LILRB5 LOC400692 CCL21 PCBP3 ACTC1 TEX13A FGF10 FAM228A MFF OR4D1 DNAJC6 BHMT2 GREM2 LINC00189
SLC46A2 NFATC2 RSPO3 BCO2 ZNF568 LOC100506999 TNXB LOC100507486 CMA1 BRINP1 FGF22 CPS1 SLC25A47 CENPQ ADIG CDH10 GRIK4 OLR1 TRAV39 C14orf180 ZNF331 SEMA6D ZMAT1 LOC100506870 LOC375196
PSG2 LOC340107 ZNF283 LOC100507146 CACNG7 GARIN6 MAOB KCNH5 MYADML2 FAM238C LOC100506995 SNORD8 LINC03122 CHMP1B WNT6 BASP1-AS1 ELOVL3 ECEL1 LOC100507419 GNAL VTN GRIK1-AS1 ZNF208 LOC386758 TRPC6
MAP1LC3C GOT1L1 AMDHD1 DIO2 LGSN SAP25 EDNRB CD36 FBLN2 GALNT9 CFAP53 PCDHB13 AKAP4 PCDHA3 FNDC7 MMP28 PTP4A1 IQCN NR4A3 TDRD9 SEMG2 LOC151760 CPLANE1 CPS1-IT1 LOC100652965
PRB1 TEX101 PSG9 NPR1 LINC00473 PCDHB3 NECAB2 ZNF814 LOC100131283 PCDHB15 SPAG8 CFAP100

Gene set: NCIH2172 LUNG
